# PMC10556522__F1

Organism: Homo sapiens
Source: Harmonizome dataset PFOCR Pathway Figure Associations 2024
Set type: pathway
Association: protein-pathway associations extracted from figures in published literature
Measurement: association by literature curation

Pathogenic signaling pathways in ALK+ ALCL () represents deregulated T-cell receptor signaling pathways mediated by NPM::ALK (Pathway Figure Optical Character Recognition, )

Genes (34):
- ACLY (ATP citrate lyase)
- ALK (ALK receptor tyrosine kinase)
- BAD (BCL2 associated agonist of cell death)
- BCL11B (BCL11 transcription factor B)
- CD244 (CD244 molecule)
- CD48 (CD48 molecule)
- DNMT1 (DNA methyltransferase 1)
- DUSP22 (dual specificity phosphatase 22)
- FYN (FYN proto-oncogene, Src family tyrosine kinase)
- GATA3 (GATA binding protein 3)
- HDAC1 (histone deacetylase 1)
- HDAC2 (histone deacetylase 2)
- ICOS (inducible T cell costimulator)
- IL10 (interleukin 10)
- IL13 (interleukin 13)
- IL17F (interleukin 17F)
- IL22 (interleukin 22)
- IL23R (interleukin 23 receptor)
- IL26 (interleukin 26)
- IL4 (interleukin 4)
- IL6 (interleukin 6)
- IL7 (interleukin 7)
- IL9 (interleukin 9)
- ITK (IL2 inducible T cell kinase)
- LCK (LCK proto-oncogene, Src family tyrosine kinase)
- LEF1 (lymphoid enhancer binding factor 1)
- MECP2 (methyl-CpG binding protein 2)
- MSH2 (mutS homolog 2)
- MSH3 (mutS homolog 3)
- MTOR (mechanistic target of rapamycin kinase)
- OSM (oncostatin M)
- SQLE (squalene epoxidase)
- STAT1 (signal transducer and activator of transcription 1)
- STAT3 (signal transducer and activator of transcription 3)

Study: PMC10556522
Link: https://pfocr.wikipathways.org/figures/PMC10556522__F1.html
